syndromic microphthalmia 13
Drosophila melanogaster, Alliance of Genome Resources disease annotations

A syndromic microphthalmia characterized by colobomatous microphthalmia, microcephaly, short stature, and psychomotor retardation that has material basis in mutation in the HMGB3 gene on chromosome Xq28.

Identifier: DOID:0111811
Synonyms: colobomatous microphthalmia with microcephaly, short stature, and psychomotor retardation; MAINE MICROPHTHALMOS; MCOPS13; X-linked colobomatous microphthalmia-microcephaly-intellectual disability-short stature syndrome
Parent terms: is a X-linked monogenic disease; is a syndromic microphthalmia; is a microcephaly
Evidence codes: IEA electronic annotation

Associated genes (1):
- Dsp1 (Dorsal switch protein 1): implicated via orthology, IEA based on HMGB3 (Hsa)
